# membranous glomerulonephritis

Organism: Danio rerio
Source: Alliance of Genome Resources disease annotations
Evidence codes: IEA electronic annotation; TAS traceable author statement

A type of glomerulonephritis that is characterized by the accumulation of immune deposits (COMPLEMENT MEMBRANE ATTACK COMPLEX) on the outer aspect of the GLOMERULAR BASEMENT MEMBRANE. It progresses from subepithelial dense deposits, to basement membrane reaction and eventual thickening of the basement membrane.

Associated genes (33):
- abca1a (ATP binding cassette subfamily A member 1a): marker via orthology, IEA based on Abca1 (Rno)
- bfb (complement component bfb): implicated via orthology, IEA based on CFB (Hsa)
- c3a.1 (complement C3a, tandem duplicate 1): implicated via orthology, IEA based on C3 (Rno)
- c3a.2 (complement C3a, tandem duplicate 2): implicated via orthology, IEA based on C3 (Rno)
- c3a.4 (complement C3a, tandem duplicate 4): implicated via orthology, IEA based on C3 (Rno)
- cd40 (CD40 molecule, TNF receptor superfamily member 5): implicated via orthology, IEA based on Cd40 (Rno)
- cdkn1bb (cyclin dependent kinase inhibitor 1Bb): marker via orthology, IEA based on Cdkn1b (Rno)
- cfb (complement factor B): implicated via orthology, IEA based on CFB (Hsa)
- cfbl (complement factor b, like): implicated via orthology, IEA based on CFB (Hsa)
- cfh (complement factor H): marker via orthology, IEA based on Cfh (Rno)
- cfhl1 (complement factor H like 1): marker via orthology, IEA based on Cfh (Rno)
- cfhl2 (complement factor H like 2): marker via orthology, IEA based on Cfh (Rno)
- il1b (interleukin 1, beta): implicated via orthology, IEA based on Il1b (Rno)
- lrp2a (low density lipoprotein receptor-related protein 2a): marker via orthology, IEA based on Lrp2 (Rno)
- lrpap1 (low density lipoprotein receptor-related protein associated protein 1): implicated via orthology, IEA based on Lrpap1 (Rno)
- mhc2daa (major histocompatibility complex class II DAA gene): implicated via orthology, IEA based on HLA-DQA1 (Hsa)
- mhc2dga (major histocompatibility complex class II DGA gene): implicated via orthology, IEA based on HLA-DQA1 (Hsa)
- mmp9 (matrix metallopeptidase 9): marker via orthology, IEA based on Mmp9 (Rno)
- nphs1 (NPHS1 adhesion molecule, nephrin): marker via orthology, IEA based on Nphs1 (Rno)
- nphs2 (NPHS2 stomatin family member, podocin): implicated via orthology, IEA based on Nphs2 (Rno)
- npnta (nephronectin a): implicated, TAS PMID:28476557
- ptprub (protein tyrosine phosphatase receptor type Ub): marker via orthology, IEA based on Ptpru (Rno)
- rhoaa (ras homolog gene family, member Aa): implicated via orthology, IEA based on Rhoa (Rno)
- rhoab (ras homolog gene family, member Ab): implicated via orthology, IEA based on Rhoa (Rno)
- rhoac (ras homolog gene family, member Ac): implicated via orthology, IEA based on Rhoa (Rno)
- rhoca (ras homolog family member Ca): implicated via orthology, IEA based on Rhoa (Rno)
- rhocb (ras homolog family member Cb): implicated via orthology, IEA based on Rhoa (Rno)
- shha (sonic hedgehog signaling molecule a): marker via orthology, IEA based on SHH (Hsa)
- shhb (sonic hedgehog signaling molecule b): marker via orthology, IEA based on SHH (Hsa)
- si:busm1-194e12.8 (si:busm1-194e12.8): implicated via orthology, IEA based on HLA-DQA1 (Hsa)
- sparc (secreted protein, acidic, cysteine-rich (osteonectin)): marker via orthology, IEA based on Sparc (Rno)
- tfa (transferrin-a): marker via orthology, IEA based on TF (Hsa)
- zgc:123107 (zgc:123107): implicated via orthology, IEA based on HLA-DQA1 (Hsa)

Identifier: DOID:10976
Synonyms: congenital membranous nephropathy due to fetomaternal anti-neutral endopeptidase alloimmunization; Extramembranous Glomerulopathy; Heymann Nephritis; idiopathic membranous glomerulonephritides; Idiopathic Membranous Glomerulonephritis; Idiopathic Membranous Nephropathy
Parent terms: is a glomerulonephritis; is a autoimmune disease
